Gene set: counselling
Species: Homo sapiens
Database: Harmonizome dataset GeneRIF Biological Term Annotations
Set type: biological term
Association: gene-biological term associations from literature-supported statements describing functions of genes
Measurement: association by literature curation

Genes (11):
COL7A1, SDHB, TNNI3K, TSC2, TFAP2A, CASK, HNF1B, TSPY1, DMPK, ABCC6, PRNP
